Gene set: liability
Species: Homo sapiens
Database: Harmonizome dataset GeneRIF Biological Term Annotations
Set type: biological term
Association: gene-biological term associations from literature-supported statements describing functions of genes
Measurement: association by literature curation

Genes (35):
- RGS4 (regulator of G protein signaling 4)
- GABRA3 (gamma-aminobutyric acid type A receptor subunit alpha3)
- MTHFR (methylenetetrahydrofolate reductase)
- WNT10A (Wnt family member 10A)
- AVPR1A (arginine vasopressin receptor 1A)
- GRIN2B (glutamate ionotropic receptor NMDA type subunit 2B)
- PAX9 (paired box 9)
- GABRA2 (gamma-aminobutyric acid type A receptor subunit alpha2)
- EFNA4 (ephrin A4)
- COMT (catechol-O-methyltransferase)
- GABRA6 (gamma-aminobutyric acid type A receptor subunit alpha6)
- AXIN2 (axin 2)
- SPRY4 (sprouty RTK signaling antagonist 4)
- SLC6A4 (solute carrier family 6 member 4)
- MYO16 (myosin XVI)
- AMPD1 (adenosine monophosphate deaminase 1)
- CXCL8 (C-X-C motif chemokine ligand 8)
- DRD4 (dopamine receptor D4)
- DTNBP1 (dystrobrevin binding protein 1)
- EDA (ectodysplasin A)
- FEV (FEV transcription factor, ETS family member)
- MSX1 (msh homeobox 1)
- LITAF (lipopolysaccharide induced TNF factor)
- RELN (reelin)
- TGFA (transforming growth factor alpha)
- PMP22 (peripheral myelin protein 22)
- HOXA1 (homeobox A1)
- OXTR (oxytocin receptor)
- BDNF (brain derived neurotrophic factor)
- SPRY2 (sprouty RTK signaling antagonist 2)
- LRP6 (LDL receptor related protein 6)
- HMGA2 (high mobility group AT-hook 2)
- GABRG2 (gamma-aminobutyric acid type A receptor subunit gamma2)
- NRG1 (neuregulin 1)
- MAOA (monoamine oxidase A)
